# cb134569

Organism: Homo sapiens
Source: Enrichr library Enrichr Users Contributed Lists 2020
Set type: gene lists contributed by users
Resource: https://maayanlab.cloud/Enrichr

Genes (788):
A2M, ABCA13, ABCA3, ABLIM1, ABLIM3, ABRACL, ACE2, ACKR3, ACOXL, ADAMTS3, ADAR, ADARB1, ADGRG7, ADM, AEBP2, AHCYL2, AIM2, AKR1B1, ALAD, ALG14, ALPG, ALPI, ALPP, AMER3, AMTN,
ANGEL2, ANK2, ANKDD1A, ANKFN1, ANKK1, ANKRD33B, ANXA2, ANXA2P2, ANXA4, AOAH, AP5S1, APIP, APLNR, APOB, APOBEC4, AQR, ARHGAP25, ARHGEF10, ARHGEF17, ARHGEF28, ARHGEF37, ARID4B, ARL15, ASB18, ASCC1,
ASPSCR1, ATF6B, ATOX1, ATP10A, ATP11A, ATP13A5, ATP2B4, ATP6V1H, ATXN1, ATXN7L1, AZGP1, AZIN1, B2M, B3GAT1, BACE2, BAG3, BAG5, BANP, BCKDHB, BCL2L14, BFSP1, BICC1, BLOC1S2, BRD4, C1D,
CADM3, CADPS, CALD1, CARD11, CBFA2T3, CCDC136, CCDC14, CCDC148, CCL2, CCNG2, CCNH, CCNI, CCR1, CCR7, CD109, CD33, CD3G, CD4, CD48, CD59, CD84, CD93, CD96, CDC14B, CDC14C,
CDC42EP1, CDCA7, CDH23, CDH5, CDK14, CDK6, CDKAL1, CDON, CDV3, CELF2, CFAP74, CHRM3, CIMIP4, CIPC, CLDN14, CLDN23, CLEC4A, CLNK, CMKLR1, CNN3, CNOT12, CNTNAP2, COL28A1, COL6A3, COPS8,
COTL1, CPA3, CPEB3, CPNE9, CPQ, CR1, CR1L, CREB5, CRISP3, CRYL1, CSMD1, CSNK1A1, CSNK1G3, CST7, CTSD, CUL1, CUTC, CUX2, CWF19L1, CXCL1, CXCL2, CXCL3, CYB5R1, CYFIP2, CYLD,
CYP2C18, CYP8B1, CYSLTR2, DAP, DCP1B, DDAH2, DDR2, DEDD2, DENND2D, DGKG, DGKZ, DHRS7, DLG1, DLGAP2, DLGAP3, DLX1, DLX2, DNAH7, DNAJC15, DNM3, DOCK1, DOCK2, DOCK4, DOK4, DRC11,
DST, DSTN, DSTYK, DTNBP1, DUSP10, DUSP22, DUSP4, DYRK3, EDAR, EDNRA, EDRF1, EFCC1, EFNB2, EHD2, EHF, EIF3H, EIF4E, ENC1, ENOX1, ENTHD1, EPAS1, EPB42, EPG5, EPHB1, EPS8,
EPSTI1, ERCC6, ERICH6B, ETV5, EVC2, EVX1, EXT1, EYA4, F11R, F3, FAM120B, FAM53B, FAM76B, FASLG, FAT1, FBN1, FBXL4, FDPS, FGD6, FGF12, FGFBP1, FGFR1OP2, FNDC1, FNDC3A, FOS,
FOXB1, FOXI3, FOXJ3, FOXN3, FOXP1, FREM2, FRK, FRMD4B, FRY, FYN, GABRG3, GADD45A, GALM, GALNT14, GALNT18, GATA4, GBF1, GBX2, GCNT3, GCNT4, GCSAM, GDAP2, GGH, GJB2, GLI3,
GLRX, GLT1D1, GLYCTK, GMDS, GMPR, GNG12, GOSR1, GOT2, GP9, GPA33, GPAT3, GPATCH8, GPC1, GPC6, GPD1L, GPR12, GPR35, GRAMD1C, GRAP2, GSDMD, GYPC, GZMA, H6PD, HAND2, HAO1,
HAVCR2, HCFC1R1, HDAC4, HDAC9, HDHD3, HECW1, HELT, HEMGN, HEPACAM2, HIBADH, HIVEP2, HK3, HLA-DMA, HMGA1, HMGA2, HMGCS1, HMGCS2, HMGN3, HNF1B, HNRNPLL, HOXA2, HOXA3, HOXD3, HPS4, HS3ST3B1,
ID2, IDO2, IGF2BP2, IGFLR1, IKZF2, IL11RA, IL12RB2, IL17RE, IL27, IL34, IMMP2L, INMT, IRS2, IRX6, ITGB5, ITIH2, ITIH5, ITK, ITLN1, ITLN2, ITPKB, JAK1, JAM3, JAML, JARID2,
JDP2, JUN, KAZN, KBTBD11, KCNJ15, KCNMA1, KCTD12, KDM4A, KEL, KHDRBS3, KIAA0319L, KIAA0586, KIDINS220, KIF5C, KLB, KLF10, KRT6A, KRT6B, KRT6C, KRT82, KRT84, KRTAP16-1, KRTAP26-1, KRTAP5-10, KRTAP5-2,
KRTAP5-7, LACTB, LAMC1, LANCL3, LAPTM4B, LCORL, LCP2, LEPR, LGR5, LHX6, LILRA1, LILRA2, LILRA3, LILRA4, LILRA6, LILRB1, LILRB2, LILRB5, LIMS1, LINC01170, LNX2, LPCAT1, LPP, LPXN, LRCH1,
LRPAP1, LYZL1, LYZL2, MAP2K6, MAP3K1, MAP3K13, MAP3K8, MAP3K9, MAPKAPK2, MARF1, MAST4, MATN2, MBNL2, MCC, MCTP2, MECOM, MED13L, MED9, MELTF, MEPE, METAP1D, METRNL, MGAM, MGAT5B, MGMT,
MGST1, MICAL2, MIR100HG, MIR148A, MIR196A1, MLLT3, MMD, MOG, MORN1, MR1, MRAP2, MRFAP1, MRFAP1L1, MRPL32, MRPL36, MSI2, MSRA, MT1X, MT2A, MTA1, MTFMT, MTFR1, MTHFD1L, MTIF3, MTOR,
MUC5AC, MYH14, MYH7, MYLIP, MYLK, MYLK3, MYO10, MYO1A, MYO1B, MYO1E, MYOM2, MYSM1, MYT1L, NABP1, NAP1L4, NCALD, NCEH1, NCKAP5, NDEL1, NDFIP1, NDRG1, NEIL3, NEK3, NGF, NKD1,
NLRP3, NMNAT2, NOD2, NPR3, NPS, NPSR1, NPVF, NR3C1, NSFL1C, NT5M, NTF3, NTM, NTN4, NUB1, NXPH2, OAF, OAS1, OAS2, OCA2, OCSTAMP, OLA1, OLFML2B, OPN1SW, OPRK1, OR1D2,
OR1D4, OR1D5, OR2AG1, OR2AG2, OR2H1, OR2L2, OR2L3, OR2L5, OR2L8, OR2Y1, OR51T1, OR56B4, OR8B12, OSBP, OTOS, OXGR1, P2RX3, P2RY1, PALD1, PANK1, PANK2, PARD3, PATL2, PAX7, PBX2,
PCBP2, PCBP3, PCDHB16, PCNX1, PCTP, PDE7B, PELI2, PFKP, PGGT1B, PHIP, PHTF2, PIGZ, PIK3CG, PIK3R1, PIK3R3, PINX1, PJA1, PKLR, PLA2G2A, PLA2G2D, PLAC8, PLCH1, PLCL2, PLEKHO2, PLXNC1,
PLXND1, POLE, PON2, PPCS, PPFIA4, PPP2R2B, PRAG1, PRDM1, PRDM11, PRDM16, PRDM2, PREP, PRICKLE1, PRKAG2, PRKAR1B, PRLR, PROK1, PROKR1, PRRG1, PRSS1, PRSS2, PRSS3, PRSS3P2, PTGER2, PVT1,
PYGL, PYGO2, QTGAL, RAB7A, RAD51B, RANBP9, RAPGEF4, RARB, RASA3, RASAL2, RASEF, RASSF10, RAVER2, RBMS3, RECQL5, REEP1, RFC1, RGS1, RGS13, RHOU, RIN2, RIPK2, RIPK3, RNASE1, RNASE6,
RNF130, RNF144B, RNF220, RNF222, ROPN1L, RORC, RPH3A, RPL8, RPS24, RPTOR, RRN3, RRN3P2, RRP12, RTN4R, SACM1L, SBF2, SCN5A, SCRG1, SCYL3, SDCCAG8, SDK1, SEC14L1, SEC31A, SEM1, SEMA3C,
SERINC5, SERP2, SERPINB6, SERTM1, SETBP1, SFMBT2, SFN, SFPQ, SGCG, SH2D6, SH3RF3, SHROOM3, SIDT1, SIGLEC6, SIM2, SIRPA, SLA, SLAIN1, SLAMF7, SLC10A2, SLC10A5, SLC13A2, SLC15A5, SLC16A12, SLC16A4,
SLC1A7, SLC22A3, SLC24A2, SLC25A13, SLC29A3, SLC35F4, SLC38A4, SLC9A9, SLIT2, SLIT3, SMARCA2, SMCO4, SMIM3, SND1, SNX29, SNX29P2, SORL1, SPACA3, SPATA13, SPECC1, SPG7, SPP2, SPRR2A, SPRR2B, SPRR2D,
SPRR2E, SPRR2F, SPRR2G, SPRY4, SQOR, SRBD1, SRRM3, ST3GAL1, STARD13, STAT5B, STK3, STK35, STMND1, STRIP2, SUB1, SUCO, SUPT6H, SYBU, SYN3, SYT8, SYT9, SZT2, TAS1R2, TBATA, TBC1D21,
TBC1D5, TBCEL, TENM2, TESPA1, TEX29, TG, TGFBI, TGM3, THBS1, THNSL2, THSD7B, TIFAB, TIMD4, TJP2, TMCC1, TMCO5B, TMEM100, TMEM117, TMEM144, TMEM161B, TMEM233, TMEM245, TMEM98, TMIGD3, TMPRSS13,
TNFRSF12A, TNFSF4, TNS3, TNS4, TNXA, TNXB, TOP1, TOP1MT, TPCN2, TPM1, TPRG1, TPST1, TRAF5, TREML4, TRERF1, TRIB1, TRIM2, TRIM29, TRIM55, TRIM66, TRIM71, TRIM9, TRIML2, TRIP4, TRMT11,
TRMT61A, TSC22D2, TSPAN2, TSPAN5, TST, TWF1, TWIST1, TXNDC16, TYW3, U2AF1L4, UBE2R2, UBIAD1, UNC5C, UNC93A, URAD, USP12, UST, VANGL2, VAT1L, VEPH1, VIM, VIPR2, VNN1, VPS13B, VPS53,
VSIR, VSTM4, VTI1A, WDR36, WDR82, WHR1, XCR1, XIRP2, YWHAG, ZBTB20, ZBTB39, ZBTB40, ZC3H3, ZDHHC18, ZDHHC5, ZEB2, ZFP42, ZFR, ZIC2, ZIC5, ZMYM4, ZNF117, ZNF23, ZNF274, ZNF276,
ZNF329, ZNF490, ZNF595, ZNF608, ZNF609, ZNF708, ZNF716, ZNF718, ZNF726, ZNF728, ZNF732, ZNF90, ZXDC
